Organism: Canis lupus familiaris
Source: Gene Ontology annotations
Aspect: cellular component
Evidence codes: IEA electronic annotation

Genes annotated directly (2):
- MATN1: part of, IEA
- MATN3: part of, IEA

GO term: matrilin complex
A cartilage extracellular matrix complex that mediates interactions between major components of the extracellular matrix such as collagens and proteoglycans and contributes to their fibrillar network. Exists as an obligate homotrimer.
Identifier: GO:0120216
Parent terms: is a extracellular protein-containing complex; part of non-collagenous component of interstitial matrix
